Organism: Mus musculus
Source: Enrichr library Azimuth 2023
Set type: marker genes of a cell type
Resource: https://azimuth.hubmapconsortium.org/

Genes (9):
- Bmp6 (bone morphogenetic protein 6)
- Bnc2 (basonuclin zinc finger protein 2)
- Coch (cochlin)
- Cped1 (cadherin-like and PC-esterase domain containing 1)
- Plxna2 (plexin A2)
- Prex2 (phosphatidylinositol-3,4,5-trisphosphate-dependent Rac exchange factor 2)
- Ptgds (prostaglandin D2 synthase (brain))
- Slc7a11 (solute carrier family 7 (cationic amino acid transporter, y+ system), member 11)
- Vcam1 (vascular cell adhesion molecule 1)

Gene set: Mouse Motor Cortex-cluster-vascular Lepotomeningeal Cell 2
